Adenolymphoma
Homo sapiens, DisGeNET, all sources

UMLS: C0001429
Class: Neoplastic Process

Score below 0.1, mostly text-mined (21):
MAML2 CRTC1 PDLIM7 DEFA1 HOXB9 KRT19 LEP NOS2 NPC1 RPE65 TP53 UVRAG VEGFA BSND TP63 CKAP4 UGT1A7 UGT1A6 CRTC3 DEFA1A3 DEFA1B
